glycogen levels variant
Caenorhabditis elegans, WormBase phenotype annotations

Any variation in the levels of the polymerized form of glucose throughout the body of the animal as compared to controls.

Identifier: WBPhenotype:0001892
Parent terms: is a organism metabolism processing variant

Genes whose perturbation gives this phenotype (2):
- flcn-1 (Folliculin;Folliculin DENN domain-containing protein;UDENN FLCN/SMCR8-type domain-containing protein): (allele) WBPaper00048631
- gsy-1 (Glycogen): (RNAi) WBPaper00033086
